microRNA set: C16orf13
Species: Homo sapiens
Database: miEAA, NPInter mature

microRNAs (3):
hsa-miR-370-3p, hsa-miR-6893-3p, hsa-miR-760
